Organism: Homo sapiens
Source: Enrichr library DisGeNET
Set type: genes associated with a disease
Resource: https://www.disgenet.org

Genes (20):
ARX, BMPR1B, COMP, GDF5, GLE1, GUSB, KIF1A, MYH3, NALCN, PEPD, PLOD1, RETREG1, RMRP, SCN9A, SHOX, TNNI2, TNNT3, TPM2, VDR, WNK1

Gene set: Abnormality of the hip bone
